elongated septated vegetative cell
Schizosaccharomyces pombe, PomBase single-locus phenotype annotations

A cell morphology phenotype observed in the vegetative growth phase of the life cycle in which a cell is elongated and has one or more septa.

Identifier: FYPO:0004750
Synonyms: elongated septated cells during vegetative growth; long septated cells
Parent terms: is a elongated vegetative cell; is a septated vegetative cell
Child terms with annotated genes: elongated multiseptate vegetative cell (108); inviable after spore germination, without cell division, with elongated, septated germ tube (2); inviable swollen elongated septated vegetative cell (7); branched, elongated, septated cell (67); elongated monoseptate vegetative cell (8); inviable elongated septated mononucleate vegetative cell (3)

Genes whose perturbation gives this phenotype (7):
- atf21 (Atf-CREB family transcription factor Atf21): atf21+ (wild_type, Overexpression, microscopy) PMID:17927811
- gef3 (RhoGEF for Cdc42/Rho3/Rho4 (Gef3)): gef3delta (deletion, microscopy) PMID:25411334
- myp2 (Myo3-like myosin II heavy chain myp2): myp2+ (wild_type, Overexpression, microscopy) PMID:9398685
- mid1 (anillin-related medial ring protein Mid1): mid1delta (deletion, microscopy) PMID:22918954
- exo2 (exonuclease II Exo2): exo2delta (deletion, microscopy) PMID:29914874
- alp4 (gamma tubulin complex GCP2 subunit Alp4): NLS-alp4-C(566-784) (fusion_or_chimera, Overexpression, microscopy) PMID:16611237
- alp6 (gamma tubulin complex GCP3 subunit Alp6): alp6-N(1-581) (partial_amino_acid_deletion, Overexpression, microscopy) PMID:16611237

Further genes annotated to more specific terms (143):
ace2, act1, ain1, alp11, alp41, anp1, apm1, aps1, ase1, ask1, bgs1, bir1, byr4, cbf11, cdc15, cdc2, cdc31, cdc4, cdc8, cdr2, chs2, ckb1, cnb1, crm1, csc1,
cut12, cut8, cwf14, cyk3, dad5, erg2, erg4, fhl1, fkh2, gon7, grn1, hos2, imp2, its8, kgd1, kin1, klp3, lkh1, lsd1, lsd2, mac1, mal3, mbx1, mcl1, mcs2,
mcs6, med15, med18, med20, med31, med7, med8, med9, mid2, mkh1, mms19, mnn9, mrp1, mtf1, mtr10, myo1, myo2, mzt1, naa25, nda3, noc3, nrm1, nuc2, nup211, osh3,
pab1, par1, pck1, pck2, pek1, pic1, pka1, pkd2, plo1, pmk1, pom1, pos1, ppb1, ppr10, pps1, prp16, prp2, pxl1, rad15, red1, red5, rga1, rga5, rga7, rga8,
rgf2, rgf3, rho1, rho4, rlc1, rng2, rpb7, rpo41, rrn5, rst2, sak1, sbg1, sec10, sec3, sec6, sec8, sec9, sep1, sgf73, sid1, skb15, smc5, snu4, spa2, spn1,
spn2, spn4, SPOM_SPAC11D3.06, spt20, spt7, spt8, srb6, srb7, ssp1, stm1, tbc1, tbf1, tef102, tfb1, tho7, toe3, uaf2, ulp1
